Organism: Homo sapiens
Source: miEAA, NPInter mature

microRNAs (14):
- hsa-miR-3529-5p
- hsa-miR-379-3p
- hsa-miR-323a-3p
- hsa-miR-324-3p
- hsa-miR-374b-3p
- hsa-miR-376b-3p
- hsa-miR-154-3p
- hsa-miR-376a-3p
- hsa-miR-374a-3p
- hsa-miR-487a-3p
- hsa-miR-30b-3p
- hsa-miR-130a-3p
- hsa-miR-543
- hsa-miR-340-5p

microRNA set: NONHSAG025547
